Flaveria trinervia: curated Gene Ontology annotations
Source: UniProt-GOA
Evidence codes: EXP inferred from experiment; IDA direct assay; ISS sequence or structural similarity; TAS traceable author statement

cytoplasm (cellular component, GO:0005737)
- PPCA (C4 phosphoenolpyruvate carboxylase): located in, ISS
- PPCB (Phosphoenolpyruvate carboxylase 1): located in, ISS
- PPCC (Phosphoenolpyruvate carboxylase 2): located in, ISS

C4 photosynthesis (biological process, GO:0009760)
- PPCA: involved in, TAS PMID:10871630

carbon fixation (biological process, GO:0015977)
- PPCA: involved in, IDA PMID:10871630
- PPCB: involved in, IDA PMID:12111227
- PPCC: involved in, IDA PMID:12111227

phloem sucrose loading (biological process, GO:0009915)
- PPCB: involved in, TAS PMID:12111227

phosphoenolpyruvate carboxylase activity (molecular function, GO:0008964)
- PPCA: enables, IDA PMID:10871630; enables, EXP PMID:12111227
- PPCB: enables, IDA PMID:12111227
- PPCC: enables, IDA PMID:12111227
